Organism: Homo sapiens
Source: ChEA3 tissue library, adipose
Content: genes co-expressed with the factor in samples of this tissue

Co-expressed genes (300):
MYEOV, RBP4, MYOC, CITED4, ZNF385A, CHCHD10, POMC, AVP, NDUFB7, AK2, POLR2L, ECHDC3, SLC2A4RG, GPX4, GPX1, HOXC13, DECR2, KLF14, ZBTB7B, RARRES2, UNC119, GATA3, MARCHF2, ADIRF, CYB5R3,
TESK1, ATP6V0E2, RNF208, AGPAT2, TRIR, BOK, NDUFC1, COX6A1, HSPB2-C11orf52, CYSTM1, CST3, SYCE1L, MMP24OS, CIMAP1D, POLR2E, TMEM11, DEFB103A, TNFRSF4, NXNL1, ATP5F1D, SLC29A4, POLR2J, ZNF541, OCEL1, ADRA2A,
PYROXD2, OLFM2, UQCR11, PXDC1, DEFB103B, FAM50B, RNPEPL1, CLEC3B, TLE2, ZNF358, HIGD2A, PPP1R1A, ALDOC, COQ8A, CDK2AP2, LRRC55, DYNLRB1, MMP15, NDUFA8, ANGPTL8, TMEM143, VEGFB, RP11-263F14.3, NMB, CX3CL1,
RNASEK, NDUFB10, TRAPPC6A, KLHDC7A, ABCG8, IRX2-DT, LRP3, MRPL38, CCDC106, PALM, CKB, BAD, ATP8B4, GLI4, MRPL34, MMP17, CALB2, TSR3, TJP2, AC006987.6, NDUFA7, COX7A1, ZNF444P1, PNMA8B, ATP5PF,
MAF1, GNPTG, RP11-685B14.3, GIMAP1-GIMAP5, NAPA, ARL2, CHCHD2, PYGM, SELENOW, QDPR, AURKAIP1, DGAT1, CCDC124, ARL8A, ACAT1, NDUFA3, NDUFA11, ROMO1, PPP1R16A, PCBD1, STK40, MYRFL, FAM174C, FAM178B, SMOC1,
REPIN1, PRDX2, MAP1LC3A, SLC29A2, RP11-388K12.3, HINT2, NDUFS6, SYNGR2, PSMD8, COX5B, MESP1, TLE5, GRAMD4, POLR2I, FAM89B, RPS28P7, CDKN1C, RPLP2, CH507-216K13.1, CEBPA, COX8A, ACBD4, ECHS1, NME4, TOLLIP,
COX5A, PET100, HES5, SOD1, ATP5ME, CMC4, BTBD6, ZFPL1, PNMA6A, MARK2P9, DNAJC30, MRPL12, CISD3, ZNF768, DPM3, MT-CO2, TCF15, C1QTNF4, RMDN3, NDUFS8, ECH1, FCN2, DDAH2, HCG4P11, INSYN1,
FBXO6, ZC2HC1B, HOXC9, GET4, USF2, SLC25A10, TMEM160, KRT223P, COX4I1, HOXA10, B4GALT2, ATP5MG, TSPO, YBX2, OXT, CHADL, GRINA, C16orf86, CIB2, COPS9, FAM167B, MICOS13, ECI1, MIEN1, TUSC2,
SNAPIN, URAD, ARHGEF40, TYSND1, SDR39U1, MRPL41, MAPRE3, TMUB1, NDUFB8, STUB1, TUBA8, CLDN23, H2AJ, FLOT1, RALY, SSNA1, SLC35C1, SLC2A8, NDUFA6, TNFSF12, G0S2, MT-ATP8, UQCR10, CH507-9B2.1, CRYAB,
RPS19BP1, MRPS26, CXCR5, SAMD10, TNIP2, RP11-81M19.3, ORMDL3, RDH5, NDUFB4, MZT2B, PIN1, ARHGEF4, GYS2, GYPC, ALKBH7, LIPE, C19orf73, IL3RA, GSTK1, PVALEF, TAF10, PXMP2, ZNF511, MSRB2, SELENOH,
RAB11B, FAM241B, MGLL, ACOT4, TMIE, ATP5MK, GIPC1, TMA7, RNF167, HIBADH, MRPL43, PPP1R14A, PRR5, H1-10, DDT, METTL26, FATE1, FAAP20, VPS72, SPNS2, LIME1, RTL8A, DOK1, DNAJB1, GAS2L1,
RP11-736N17.11, STOX1, LRRC61, DYNLL1, BCL7B, SMDT1, GCGR, TCIM, CIAO2B, ITPK1, NHERF2, AVPI1, PEPD, TUSC1, TRMT112, CCDC92, MCRIP1, NAA38, GTF3A, BOLA1, NDN, TEAD2, DHRS3, PNPLA2, SSC4D

Transcription factor: HOXC12 (homeobox C12)
